# spindle pole centrosome

Organism: Homo sapiens
Source: Harmonizome dataset GO Cellular Component Annotations
Set type: cellular component
Association: gene-cellular component associations from curated gene annotations
Measurement: association by literature curation

A centrosome from which one pole of a mitotic or meiotic spindle is organized. (Gene Ontology, GO_0031616)

Genes (10):
- AURKA (aurora kinase A)
- AURKB (aurora kinase B)
- AURKC (aurora kinase C)
- CEP250 (centrosomal protein 250)
- DLGAP5 (DLG associated protein 5)
- NDE1 (nudE neurodevelopment protein 1)
- NPM1 (nucleophosmin 1)
- NUBP2 (NUBP iron-sulfur cluster assembly factor 2, cytosolic)
- ROCK2 (Rho associated coiled-coil containing protein kinase 2)
- TBCCD1 (TBCC domain containing 1)

Link: http://amigo.geneontology.org/amigo/term/GO:0031616
